future brain marginal layer
Mus musculus, Alliance of Genome Resources curated wild-type expression

Identifier: EMAPA:35360
Parent terms: part of future brain
Aspect: anatomical structure

Genes expressed here (4):
- Celsr3 (cadherin, EGF LAG seven-pass G-type receptor 3): (TS16, RNA in situ) PMID:11850187
- Ndn (necdin, MAGE family member): (TS16, RNA in situ) PMID:14643685
- Smad3 (SMAD family member 3): (TS16, RNA in situ) PMID:11231077
- Celsr2 (cadherin, EGF LAG seven-pass G-type receptor 2): (TS16, RNA in situ) PMID:11850187
